Organism: Homo sapiens
Source: miEAA, NPInter precursor

microRNAs (1):
hsa-mir-206

microRNA set: ARHGAP5-AS1
